Organism: Mus musculus
Source: miEAA, GO Annotations indirect mature

microRNAs (13):
- mmu-miR-149-5p
- mmu-miR-15a-5p
- mmu-miR-223-3p
- mmu-miR-26a-5p
- mmu-miR-324-3p
- mmu-miR-34b-5p
- mmu-miR-425-5p
- mmu-miR-466d-5p
- mmu-miR-466i-5p
- mmu-miR-466k
- mmu-miR-466l-5p
- mmu-miR-541-5p
- mmu-miR-9-5p

microRNA set: SA node cell to atrial cardiac muscle cell communication (GO:0086070)
